# DN2 thymocyte differentiation (GO:1904155)

Organism: Homo sapiens
Source: miEAA, GO Annotations indirect mature

microRNAs (56):
- hsa-miR-106a-3p
- hsa-miR-122-5p
- hsa-miR-1238-3p
- hsa-miR-1245a
- hsa-miR-127-5p
- hsa-miR-1289
- hsa-miR-129-5p
- hsa-miR-1307-3p
- hsa-miR-130a-3p
- hsa-miR-130b-3p
- hsa-miR-143-3p
- hsa-miR-150-3p
- hsa-miR-150-5p
- hsa-miR-183-5p
- hsa-miR-26b-5p
- hsa-miR-301a-3p
- hsa-miR-301b-3p
- hsa-miR-3124-3p
- hsa-miR-3135b
- hsa-miR-3198
- hsa-miR-3652
- hsa-miR-3666
- hsa-miR-3928-5p
- hsa-miR-4294
- hsa-miR-4295
- hsa-miR-4309
- hsa-miR-4315
- hsa-miR-4430
- hsa-miR-4464
- hsa-miR-4534
- hsa-miR-4539
- hsa-miR-454-3p
- hsa-miR-4635
- hsa-miR-4638-5p
- hsa-miR-4653-3p
- hsa-miR-4708-5p
- hsa-miR-4748
- hsa-miR-4749-3p
- hsa-miR-4770
- hsa-miR-4790-5p
- hsa-miR-500b-3p
- hsa-miR-504-3p
- hsa-miR-518a-3p
- hsa-miR-5197-5p
- hsa-miR-5579-3p
- hsa-miR-564
- hsa-miR-6088
- hsa-miR-640
- hsa-miR-6514-5p
- hsa-miR-670-3p
- hsa-miR-6806-3p
- hsa-miR-6879-3p
- hsa-miR-7843-3p
- hsa-miR-8055
- hsa-miR-8079
- hsa-miR-8082
